Transcription factor: FOXK1 (forkhead box K1)
Species: Homo sapiens
Database: ChEA3 tissue library, adipose
Content: genes co-expressed with the factor in samples of this tissue

Co-expressed genes (300):
HERC2, TNRC6B, HUWE1, ZNF407, ZNF609, ZNF562, PTPN14, FAM193A, PRR14L, RREB1, CDK12, TRRAP, MTCL2, CTCFL, ZNF746, AFG2A, AAK1, PCNT, EP300, PCDHGA6, CLEC16A, CBX5, LCLAT1, CCDC169, CHP2,
HCFC1, UBR4, RP11-124L9.2, GOLGA3, NF1, XRCC2, VPS13B, HECTD4, CREBBP, PRRC2C, PCDHGA8, ANKRD17, CPLANE1, ALMS1, RP11-454F8.2, MDN1, TTC28, NCOR1, CHST12, CFAP251, RP1-76C18.1, SRD5A1, ALG11, HOOK3, CLASP1,
MAVS, MBD5, FBXL20, ORAI2, FBXL18, RP11-10O17.1, RP11-188C12.2, IBA57, DST, TULP4, KMT2C, SZT2, TFAP4, CCDC142, KCNJ14, NAV1, METTL21A, ZBED6, TCAF2, KANSL1, FARP2, DYNC1H1, TMPPE, PCDHGB8P, ASB3,
BRD4, ERC1, RDH16, EFCAB5, SLC1A6, PROSER3, ERVW-1, SPECC1, KMT2D, KMT2A, HIPK2, CCDC144BP, BCAS4, NOPCHAP1, ZFYVE26, TPH2, SFT2D2, EFCAB6, RP11-9J18.1, ZZEF1, GSTO2, TRIO, RNF213, ZNF814, AP4S1,
ZNF462, RP11-386I23.1, UGT1A1, GLB1L3, ASH1L, MMS22L, PATE4, AC008072.1, GADL1, ZFP64, BTBD18, MEGF11, NOTCH2NLA, KDM5A, RP11-536C10.3, MPV17L, EHMT1, EXOSC6, CCDC144A, NRDE2, XYLB, ZNF264, ZNF557, PEX26, MTRFR,
DPY19L2P2, POU5F2, CCDC122, CCDC30, SMCR8, HTN1, KIF1B, IRGQ, PCDH9, SRCAP, FBXO15, ADAM32, TEX9, PDE6A, RBM15, LIPG, RP11-274B21.1, ACSF3, CDHR5, SLC60A2, ACSM2A, SRGAP1, ZFHX4, RP11-648O15.1, RGPD5,
PTPRS, YLPM1, SMG1P3, NBEAL1, DCDC2B, KIAA0825, CC2D2A, C4BPB, CYP20A1, MEIOC, CYP3A5, SPDYE16, WDFY3, ZNF236, NUTM2B, TCF20, CHD6, DPYSL2, RP11-646I6.3, ATP10B, BIRC6, CSMD3, ANKRD20A19P, TTC34, C2orf81,
MGA, VPS13D, POLR2J3, ZNF121, PEAK1, ZNF891, INSYN2A, FAM227A, CYB5R5, DNAJB7, USP42, PRKDC, MYLK3, TOR1AIP2, ARID1B, NOTCH2, DDX18P1, PSMD10P1, TSEN2, BPTF, CEP350, TNRC18, TIGD1, ZNF670-ZNF695, RP11-203I2.2,
SEC16A, CDC42BPB, SCART1, KIAA0586, TBC1D32, DIP2C-AS1, ABI2, KLC1, TFPI, FOXP1, HTR3B, CSTPP1, KCNC4, MTR, POTEC, RP11-484L7.2, RP11-15J10.8, SHPRH, KAT6A, CTC-479C5.12, AC141586.5, HTR1DP1, LRRC74B, LHFPL5, SMAD2,
SLFN12L, SERPINA10, TET2, ARHGEF11, EPPIN, ADGRD2, PRDM7, C12orf60, MAGEB10, SIMC1, TUT4, AKR1B15, SHISA9, FBXL2, CNKSR3, POFUT3, SPEN, OPA3, DDX18P5, BNC2, POLR1G, NFIC, CTD-2206N4.4, KYNU, KLRD1,
TMEM78, ATXN2, GDAP2, AKAP9, BCAS3, NBPF9, CEP295NL, AC073333.1, ZNF426, ZNF526, SIPA1L3, NFX1, SPATA31G1, ZNF490, HSPD1P11, SMG1, RPS6KA5, PCDHGB9P, SPINK9, GIGYF2, ZNF782, SPIRE2, RAD51B, KIAA2012, INO80C,
FCRL5, ATXN7, TVP23C, AP002962.1, ZNF142, ZNF233, MKRN5P, TNFRSF9, ZNF8, LPP, HTT, HIVEP1, ADGB, BDP1, AGO3, CFL1P1, TMEM33, ARGFXP2, SPATA6L, RP11-455G16.1, MTO1, CHD9, DLEU1, HELZ, ZNF619
